Organism: Homo sapiens
Source: Enrichr library Rare Diseases GeneRIF ARCHS4 Predictions
Set type: genes associated with a disease
Resource: https://www.ncbi.nlm.nih.gov/gene/about-generif

Genes (200):
SF3B3, UBA1, NOMO1, LSS, PPM1G, SMG5, RALGAPB, TUBB4B, EPHB4, PLEKHA7, AJUBA, PAQR9, NRBP1, HYOU1, KDELR2, XPOT, SLC5A6, TRIM28, ETF1, ICMT, NOMO2, PVR, PPIA, SLC1A5, IMPDH2,
TUFM, AKAP1, ADRM1, GTF3C1, RACGAP1, XRCC6, PLOD1, TM9SF4, LAMB1, PRMT5, HNRNPF, EXT2, SPAG5, EIF4G1, USP5, KIF2C, UGGT1, HSP90B1, PRDX4, NCAPD2, STOML2, PYCR1, PKM, HSPA9, TRIP12,
MTFR1, TM9SF3, RCC1, POFUT1, KPNB1, TPX2, LMNA, HS2ST1, PRPF8, PDIA4, ZDHHC5, IPO4, FLNB, H4C2, DHX9, KIF20A, TFRC, PRMT1, SLC39A7, JPT2, ACSL3, PDIA6, PES1, EIF4A1, PPP2R5D,
TPD52L2, DHX32, NUP205, POR, DHCR7, HUWE1, PSMD2, MIEF1, MLEC, DAG1, NCAPD3, AHCY, AC096921.2, TNPO3, HSPD1, DDB1, RANGAP1, GANAB, LMAN1, HM13, RPN2, UNC93A, SLC39A14, SURF4, NOP9,
CTNNAL1, H4C5, STIP1, NONO, EIF3B, SND1, PSMD3, ERGIC3, MCM2, UBE3C, GALNT2, CCNA2, CANX, PRDX1, LRRC59, ADAM9, PCYT2, CCDC47, EIF5A, HMGXB3, CALR, HDGF, TUBG1, PTTG1IP, CTNNA1,
DDI2, PTBP1, MCM4, ABCF2, RAD23B, CCT5, KIFC1, SHMT2, CCT4, SLC39A1, SNRPB, ACLY, APEH, VARS1, LRPPRC, GPC3, BLTP2, RRBP1, AC013410.1, POP1, SQLE, SHB, COPG1, TMEM63B, CLTC,
CHD4, TMED2, CDC20, PSMC3, PRKDC, PGD, HMMR, UQCRC1, CCT7, BSG, PDIA3, XPO1, CNOT1, LMNB2, HDLBP, TMED9, SMLR1, P4HB, WWC2, DDOST, ACO1, CLPB, CCT3, SEC61A1, NOMO3,
SSRP1, VANGL1, NUP98, SLC25A3, RPN1, EDC4, UBAP2L, CYFIP1, GCN1, PHB1, RP11-3D23.1, LAMC1, PPIB, ATAD3A, G3BP1, STAU1, IARS2, CKAP5, YIF1A, AP3D1, SLC4A2, INCENP, PRDX6, GSR, ALDH18A1

Gene list: Occipital horn syndrome
